Phenotype: germinal proliferation center hub
Species: Drosophila melanogaster
Database: FlyBase phenotype annotations (phenotypic class, or the anatomical structure affected)
Description: A cone shaped cluster of densely packed cells at the center of the germinal proliferation center. It is anchored to the tip of the testis via apical connections to the thick, convoluted basal lamina found there.
Identifier: FBbt:00007141
Parent terms: is a portion of tissue; is a male-specific anatomical entity; part of germinal proliferation center
Child terms with annotated genes: hub cell (20)

Genes whose perturbation gives this phenotype (4):
- osk (oskar): osk<unspecified> PMID:18641633
- shv (shriveled): shv<1> (progressive) PMID:27191715; shv<1> PMID:27191715; shv<c00496> PMID:27191715
- mys (myospheroid): mys<ts1> (heat sensitive) PMID:27191715
- esg (escargot): esg<L2> PMID:18641633

Further genes annotated to more specific terms (17):
- mth (methuselah)
- Lasp (lasp)
- beta-Spec (beta Spectrin)
- Ser (Serrate)
- sqh (spaghetti squash)
- Delta (delta)
- jus (julius seizure)
- Fs (Follistatin)
- N (Notch)
- Apc2 (Adenomatous polyposis coli 2)
- Rok (Rho kinase)
- Nop60B (Nucleolar protein at 60B)
- fog (folded gastrulation)
- Apc (APC-like)
- dpp (decapentaplegic)
- CadN (Cadherin-N)
- zip (zipper)
